# glucose 1-dehydrogenase (NAD+) activity

Organism: Mus musculus
Source: Gene Ontology annotations
Aspect: molecular function
Evidence codes: EXP inferred from experiment; IEA electronic annotation

Catalysis of the reaction: D-glucose + NAD+ = D-glucono-1,5-lactone + NADH.

Genes annotated directly (1):
- H6pd (hexose-6-phosphate dehydrogenase (glucose 1-dehydrogenase)): enables, EXP PMID:4169027; IEA

Identifier: GO:0047934
Parent terms: is a glucose 1-dehydrogenase [NAD(P)+] activity
